# Light DIY in last 4 wks 6164 4

Organism: Homo sapiens
Source: Enrichr library UK Biobank GWAS v1
Set type: genes mapped to variants associated with a trait
Resource: https://www.ukbiobank.ac.uk/tag/gwas/

Genes (10):
- CASTOR2 (cytosolic arginine sensor for mTORC1 subunit 2)
- EIF3C (eukaryotic translation initiation factor 3 subunit C)
- FOXP2 (forkhead box P2)
- HPR (haptoglobin-related protein)
- KPNA2 (karyopherin subunit alpha 2)
- MEGF11 (multiple EGF like domains 11)
- NPIPB8 (nuclear pore complex interacting protein family member B8)
- PKIA (cAMP-dependent protein kinase inhibitor alpha)
- PTPRF (protein tyrosine phosphatase receptor type F)
- SH3PXD2B (SH3 and PX domains 2B)
